phenylephrine
Rattus norvegicus, DrugCentral

Targets (7):
- Adra2c (adrenoceptor alpha 2C): pKi 6.57; gpcr
- Adra2b (adrenoceptor alpha 2B): pKi 6.57; gpcr
- Adra2a (adrenoceptor alpha 2A): pKi 6.57; gpcr
- Adra1b (adrenoceptor alpha 1B): pKi 5.21; gpcr
- Adra1a (adrenoceptor alpha 1A): pKi 5.21; gpcr
- Adra1d (adrenoceptor alpha 1D): pKi 5.21; gpcr
- Adrb1 (adrenoceptor beta 1): pKi 4.89; gpcr
